CL-196901
Homo sapiens, Probes & Drugs

Targets (6):
- TSHR (thyroid stimulating hormone receptor): biochemical pActivity 5.0
- MAPK1 (mitogen-activated protein kinase 1): biochemical pActivity 4.4
- ALDH1A1 (aldehyde dehydrogenase 1 family member A1): biochemical pActivity 4.85
- LMNA (lamin A/C): biochemical pActivity 4.85
- TP53 (tumor protein p53): biochemical pActivity 4.5
- AMPC: biochemical pActivity 4.0
